Naja nivea: curated Gene Ontology annotations
Source: UniProt-GOA
Evidence codes: EXP inferred from experiment; ISS sequence or structural similarity

extracellular region (cellular component, GO:0005576)
- P01390 (Long neurotoxin 1): located in, EXP PMID:5167022
- P01458 (Cytotoxin 3): located in, EXP PMID:823968
- P01456 (Cytotoxin 1): located in, EXP PMID:823968
- P01463 (Cytotoxin 2): located in, EXP PMID:823968
- P25680 (Weak toxin CM-10): located in, EXP PMID:7380387
- P01423 (Short neurotoxin 2): located in, EXP PMID:5167022
- P68419 (Short neurotoxin 1): located in, EXP PMID:4995745

mitochondrial inner membrane (cellular component, GO:0005743)
- MT-CYB (Cytochrome b): located in, ISS
